Organism: Homo sapiens
Source: Enrichr library Virus-Host PPI P-HIPSTer 2020
Set type: human proteins that interact, or are predicted to interact, with a virus or viral protein
Resource: http://phipster.org/

Genes (74):
- AP2A1 (adaptor related protein complex 2 subunit alpha 1)
- APP (amyloid beta precursor protein)
- ARHGEF4 (Rho guanine nucleotide exchange factor 4)
- ATM (ATM serine/threonine kinase)
- ATP1B1 (ATPase Na+/K+ transporting subunit beta 1)
- B2M (beta-2-microglobulin)
- BAG3 (BAG cochaperone 3)
- BRCA1 (BRCA1 DNA repair associated)
- C4BPA (complement component 4 binding protein alpha)
- CD46 (CD46 molecule)
- CD55 (CD55 molecule (Cromer blood group))
- CD8A (CD8 subunit alpha)
- CDK2 (cyclin dependent kinase 2)
- CFHR4 (complement factor H related 4)
- CFTR (CF transmembrane conductance regulator)
- CSMD2 (CUB and Sushi multiple domains 2)
- CSMD3 (CUB and Sushi multiple domains 3)
- CSNK2A1 (casein kinase 2 alpha 1)
- CTNNB1 (catenin beta 1)
- CUL1 (cullin 1)
- EEF1A1 (eukaryotic translation elongation factor 1 alpha 1)
- EGFR (epidermal growth factor receptor)
- ELAVL1 (ELAV like RNA binding protein 1)
- EP300 (EP300 lysine acetyltransferase)
- ESR1 (estrogen receptor 1)
- FBLN7 (fibulin 7)
- FN1 (fibronectin 1)
- GRB2 (growth factor receptor bound protein 2)
- GSK3B (glycogen synthase kinase 3 beta)
- HSPA5 (heat shock protein family A (Hsp70) member 5)
- ICAM1 (intercellular adhesion molecule 1)
- ICAM4 (intercellular adhesion molecule 4 (Landsteiner-Wiener blood group))
- ITGA4 (integrin subunit alpha 4)
- KIR3DS1 (killer cell immunoglobulin like receptor, three Ig domains and short cytoplasmic tail 1)
- LILRB1 (leukocyte immunoglobulin like receptor B1)
- LILRB2 (leukocyte immunoglobulin like receptor B2)
- NDUFA9 (NADH:ubiquinone oxidoreductase subunit A9)
- NPM1 (nucleophosmin 1)
- PAICS (phosphoribosylaminoimidazole carboxylase and phosphoribosylaminoimidazolesuccinocarboxamide synthase)
- PFAS (phosphoribosylformylglycinamidine synthase)
- PSMC1 (proteasome 26S subunit, ATPase 1)
- PSMC2 (proteasome 26S subunit, ATPase 2)
- PSMC3 (proteasome 26S subunit, ATPase 3)
- PSMC4 (proteasome 26S subunit, ATPase 4)
- PSMC6 (proteasome 26S subunit, ATPase 6)
- PSMD4 (proteasome 26S subunit ubiquitin receptor, non-ATPase 4)
- RB1 (RB transcriptional corepressor 1)
- RBL1 (RB transcriptional corepressor like 1)
- RBL2 (RB transcriptional corepressor like 2)
- SFN (stratifin)
- SIRT1 (sirtuin 1)
- SQSTM1 (sequestosome 1)
- SRC (SRC proto-oncogene, non-receptor tyrosine kinase)
- SRPX (sushi repeat containing protein X-linked)
- STAT1 (signal transducer and activator of transcription 1)
- STAT3 (signal transducer and activator of transcription 3)
- SUMO1 (small ubiquitin like modifier 1)
- SUMO2 (small ubiquitin like modifier 2)
- TAP2 (transporter 2, ATP binding cassette subfamily B member)
- TARS1 (threonyl-tRNA synthetase 1)
- TK1 (thymidine kinase 1)
- TP53 (tumor protein p53)
- TRIB3 (tribbles pseudokinase 3)
- TRIM28 (tripartite motif containing 28)
- UBC (ubiquitin C)
- VARS1 (valyl-tRNA synthetase 1)
- VCAM1 (vascular cell adhesion molecule 1)
- VCP (valosin containing protein)
- YWHAB (tyrosine 3-monooxygenase/tryptophan 5-monooxygenase activation protein beta)
- YWHAE (tyrosine 3-monooxygenase/tryptophan 5-monooxygenase activation protein epsilon)
- YWHAG (tyrosine 3-monooxygenase/tryptophan 5-monooxygenase activation protein gamma)
- YWHAH (tyrosine 3-monooxygenase/tryptophan 5-monooxygenase activation protein eta)
- YWHAQ (tyrosine 3-monooxygenase/tryptophan 5-monooxygenase activation protein theta)
- YWHAZ (tyrosine 3-monooxygenase/tryptophan 5-monooxygenase activation protein zeta)

Gene set: Rosavirus A2 full_polyprotein 1..2468
